GO term: D-ribulose-phosphate 3-epimerase activity
Species: Drosophila melanogaster
Database: Gene Ontology annotations
Description: Catalysis of the reaction: D-ribulose 5-phosphate = D-xylulose 5-phosphate.
Identifier: GO:0004750
Parent terms: is a racemase and epimerase activity, acting on carbohydrates and derivatives
Aspect: molecular function
Evidence codes: IBA biological aspect of ancestor; IDA direct assay; IEA electronic annotation

Genes annotated directly (1):
- Rpe (Ribulose-5-phosphate-3-epimerase): enables, IDA PMID:4149211; IEA; IBA
